Sorsby fundus dystrophy
Homo sapiens, Orphanet rare diseases and associated genes

Sorsby's fundus dystrophy is a rare progressive autosomal dominant macular dystrophy, presenting between the third and sixth decades of life, characterized by retinal atrophy and retinal detachment and leading to loss of central vision, then peripheral vision, and eventually blindness.

Identifier: ORPHA:59181
Parent terms: is a Rare genetic isolated progressive predominantly macular disorder; is a Rare isolated progressive predominantly macular disorder

Associated genes (1):
- TIMP3 (TIMP metallopeptidase inhibitor 3): disease-causing germline mutation(s), PMID:7894485
